Pathway: Clopidogrel Action Pathway
Species: Mus musculus
Database: PathWhiz, Enrichment Map gene sets
Identifier: PW000286
Note: members projected from human orthologs

Genes (7):
- Abcb1a (ATP-binding cassette, sub-family B member 1A)
- Cyp1a2 (cytochrome P450, family 1, subfamily a, polypeptide 2)
- Cyp2b10 (cytochrome P450, family 2, subfamily b, polypeptide 10)
- Cyp2c50 (cytochrome P450, family 2, subfamily c, polypeptide 50)
- Cyp3a16 (cytochrome P450, family 3, subfamily a, polypeptide 16)
- P2ry12 (purinergic receptor P2Y, G-protein coupled 12)
- Pon1 (paraoxonase 1)
